mmu-miR-466e-5p
Mus musculus, DIANA-TarBase v9

Targets supported by HITS-CLIP (4):
Pdp1 Fkbp1a H3c2 Chd7
